Organism: Homo sapiens
Source: Enrichr library PhenGenI Association 2021
Set type: genes mapped to variants associated with a trait
Resource: https://www.ncbi.nlm.nih.gov/gap/phegeni

Genes (18):
- CHRNA3 (cholinergic receptor nicotinic alpha 3 subunit)
- CHRNA5 (cholinergic receptor nicotinic alpha 5 subunit)
- CKS1BP2 (CDC28 protein kinase regulatory subunit 1B pseudogene 2)
- CYP2A6 (cytochrome P450 family 2 subfamily A member 6)
- GYPA (glycophorin A (MNS blood group))
- HHIP-AS1 (HHIP antisense RNA 1)
- HYKK (hydroxylysine kinase)
- JCAD (junctional cadherin 5 associated)
- KRT18P51 (keratin 18 pseudogene 51)
- LYPLAL1 (lysophospholipase like 1)
- MMP12 (matrix metallopeptidase 12)
- MYO1D (myosin ID)
- RIN3 (Ras and Rab interactor 3)
- SEPTIN11 (septin 11)
- SOWAHB (sosondowah ankyrin repeat domain family member B)
- TGFB2 (transforming growth factor beta 2)
- TRAPPC9 (trafficking protein particle complex subunit 9)
- VWA8 (von Willebrand factor A domain containing 8)

Gene list: Pulmonary Emphysema
